Disease: Stargardt disease
Species: Rattus norvegicus
Database: Rat Genome Database disease ontology annotations
Description: An age related macular degeneration that is characterized by progressive vision loss usually to the point of legal blindness.
Identifier: DOID:0050817
Synonyms: juvenile macular degeneration; Stargardt's disease; Stargardt macular degeneration; STGD
Parent terms: is a age related macular degeneration
Child terms with annotated genes: Stargardt disease 3 (3); Stargardt disease 4 (1); Stargardt disease 5 (1); Stargardt disease 1 (6)
Evidence codes: ISO sequence orthology; ISS sequence or structural similarity

Genes annotated directly (18):
- Crx (cone-rod homeobox): ISO from ClinVar PMID:30718709
- Abca4 (ATP binding cassette subfamily A member 4): ISO from CTD; ISO from ClinVar PMID:10090887; ISO from ClinVar PMID:33375396; 1 more
- Rp2 (RP2 activator of ARL3 GTPase): ISO from ClinVar PMID:25741868
- Elovl4 (ELOVL fatty acid elongase 4): ISO from ClinVar PMID:28492532; ISS from MouseDO
- Prph2 (peripherin 2): ISO from ClinVar PMID:10193525; ISO from ClinVar PMID:10627133
- Mfsd8 (major facilitator superfamily domain containing 8): ISO from ClinVar PMID:25333361
- Col2a1 (collagen type II alpha 1 chain): ISO from ClinVar PMID:16752401
- Snrnp200 (small nuclear ribonucleoprotein U5 subunit 200): ISO from ClinVar PMID:30718709
- Lrit3 (leucine-rich repeat, Ig-like and transmembrane domains 3): ISO from ClinVar PMID:27428514
- Abcb4 (ATP binding cassette subfamily B member 4): ISO from ClinVar PMID:12891548
- Crb1 (crumbs cell polarity complex component 1): ISO from ClinVar
- Flvcr1 (FLVCR choline and heme transporter 1): ISO from ClinVar PMID:30718709
- Best1 (bestrophin 1): ISO from ClinVar PMID:10854112
- Elac2 (elaC ribonuclease Z 2): ISO from ClinVar PMID:28492532
- Prom1 (prominin 1): ISO from ClinVar PMID:10205271; ISO from ClinVar PMID:17605048
- Cngb3 (cyclic nucleotide gated channel subunit beta 3): ISO from ClinVar PMID:15161866; ISO from ClinVar PMID:15712225
- Rp1l1 (RP1 like 1): ISO from ClinVar PMID:25741868
- Ski (Ski proto-oncogene): ISO from ClinVar PMID:25326637

Further genes annotated to more specific terms (2):
Fgfr1, Rdh8
